# FEMALE REPRODUCTIVE SYSTEM (part 2 of 3)

Organism: Homo sapiens
Source: Enrichr library TISSUES Curated 2025
Set type: genes or proteins expressed in a tissue or cell type
Resource: https://tissues.jensenlab.org/Search

Genes, continued:
THOC3, ADAMTS18, NCS1, COL5A3, CSTF2, PPP1R21, ZDHHC13, SLC18A2, MAP1S, PUF60, MTMR10, NXN, FGFR2, CXCL12, ZNF345, FAM161B, MGP, UBE2Z, AIDA, ZBTB48, FOXD4, PHC3, PRPF38B, PPP1R35, CEP97,
TET2, MAT2B, OVOL2, MUCL3, LARS2, ZNF660, LIMK2, DPY19L2, NUP214, CCNI, ZP3, DOCK11, WDR74, LTK, ZNF16, SEPTIN11, DRC4, AMOTL2, TNFRSF10A, SLC25A39, CDK17, TTC39A, UMODL1, GPATCH2L, LETM2,
CMTM3, DZIP1, TTC17, AP3S1, TMEM107, RFPL4B, TCP11X2, ECI1, TMPRSS12, MSRA, MROH7, LLGL2, ATG2A, GFUS, LMNTD1, PLCG1, UBE2B, AGTR1, CCNG1, GHR, FAM3B, RPN2, OGFOD3, KIAA0586, SLC67A2,
NBR1, SMC4, PTCD1, CALCOCO2, NEDD1, DHX38, DIABLO, ARHGAP30, CDK15, ANO6, TMEM234, RALGAPB, RCC1L, SLC30A7, CAB39, PDZRN3, RBM23, PMVK, PCDH12, UBR5, PGC, MED15, BCAT1, DAW1, PLXDC1,
TTBK1, EIF3K, ZNF655, GOLGA1, IFITM1, PLEKHM1, MAVS, TTC23L, ALG2, IFT172, RFC4, PRKACB, CTBP2, TM7SF3, RNF185, MAGEA11, ATXN7, ARL2, TEX38, POLK, GMPS, MYO7A, OR5V1, SEC63, HASPIN,
SPMIP9, SIRPD, TEPSIN, AGPAT5, GNPTG, CTSZ, LGALSL, EYA4, LRRTM3, SDR39U1, AKT2, NRIP3, KCNJ8, ZNF875, IPO9, TMEM41A, EFHD2, RPL8, HIBCH, EPC1, TASOR2, GGA2, CFAP77, PODN, TMA16,
ZNF92, THBS1, SEPTIN14, INTS2, EME1, AMN1, SETDB2, OTUD6A, WFDC1, AKAP3, IGBP1, TLE2, CHD7, EPN2, OAS1, NRP2, CSH2, IVNS1ABP, WDR6, CDH15, CDC42EP4, USP2, PDCD6IP, MTDH, TFB2M,
TEDC2, SBF1, TRIM17, TXLNA, BRIX1, DNTT, COL4A2, AARS1, ZNF732, CHMP1B, TIMM9, PLA2G12A, HDAC8, LRRCC1, RABAC1, GPX4, ASAP3, SLC19A1, EEF2, WDR37, UPP1, TAB2, IRX4, KIDINS220, ANKRD20A1,
ZCCHC13, MRPL17, MAF, TMEM45B, LPCAT3, TCL1B, CCPG1, RDH5, SGO2, IER3, ADAM32, PAFAH1B3, P2RY14, AMFR, CANT1, LRRC41, SGMS1, DKKL1, OLIG3, VCPKMT, FKBP4, TBC1D13, SPOUT1, NELFB, FRS3,
POM121, TNFAIP2, PLEKHA1, SNX11, SLC16A5, HYLS1, UBAC2, RAB13, TUT1, TRPC6, PHF13, ITGB6, PLEKHH3, CWC27, CDAN1, NCKAP1, SFTPD, SLC25A33, GLIPR2, CCNK, CARD16, ARL6IP4, NLRC4, SLC2A4RG, PNISR,
CCDC180, EFL1, GARNL3, TMC1, ZNF256, UBE2K, TTLL9, LIMS2, CSTF2T, LDLRAD3, PLAAT5, MAGED4, ISG20L2, TREX1, PGLYRP2, NPS, TP53BP1, CCNY, DQX1, MTMR11, LRRC52, MMP1, CLEC20A, CYSLTR1, SSU72,
AHNAK, IDH3B, TGFBR3, TXLNG, HNRNPA0, PYURF, UBQLN3, ELOB, ENPP1, TBC1D23, H4C15, CFAP263, OR6V1, ZNF419, CLSTN2, FAM47E-STBD1, USP6NL, PDP2, TRIM2, PDGFRA, SCOC, PAQR7, COX7B, PRKAR1A, REV3L,
HOXB8, ZMYND15, HHEX, FOXP1, COL1A2, FBXO17, PHLDB2, CCDC18, CCKBR, DCST2, ELP2, NFXL1, KCNIP2, PELI2, ANKRD34A, CNTD1, SCRN2, CPXM2, SPACA3, PPID, EML1, CT83, CD55, CEP152, HS3ST3B1,
KIF18A, MRFAP1L1, SLC6A14, PAK4, SEPTIN2, MYO18B, ENKD1, GNMT, DEFB4A, TFDP2, TSPYL1, FAM120A, EXOC3L2, RASD2, ANKRD31, GPR183, EIF3D, HPD, WSB2, RCAN3, ADGRG1, ANKRD27, TAGLN, RGPD5, UBASH3B,
CHFR, NEK5, EFCAB5, SFXN1, NMRK1, PPP1R18, ZNF440, OASL, SGK3, RAP2C, CXCR2, CEP135, ZNF12, TUBGCP5, SEC23A, IRAG2, BTC, NCKAP5, ZNF747, JAM3, MTFMT, METTL5, CFAP91, PLXND1, CORO2A,
ZNF462, SOCS5, ECHDC2, AHCYL2, KIFC1, TBC1D22A, HMG20A, ADI1, YTHDF2, OR5A1, KCTD3, INO80E, PLCB1, RACGAP1, ACOT9, HSPB1, TRIM41, ADCYAP1, PEX11B, LMNB1, FAM76B, MRPS5, XYLB, PLXDC2, LPAR6,
LSMEM1, ARSD, GRPR, KIFAP3, EEF1G, RECQL4, EMSY, ZNF512, B4GALNT3, NUDT14, SIAE, PKD2L2, TEX10, SQSTM1, MTFR1L, DISP1, GDF15, TBCD, RPS20, S100A11, PIR, PLCH1, FARP2, MCUB, MROH2B,
OR2A12, TUBGCP3, USP15, SNRPE, UPF1, AVPI1, MECP2, NIBAN2, H3-5, DPP3, MIA3, VIT, TBC1D3B, ACAP2, FBXO3, PCDHGA11, ETS1, GCC2, NRIP1, WDR24, MIPEP, PNN, NEDD9, NEK3, ZNF711,
GIMAP4, LRRC40, WDR73, ABCF3, CREB5, MYBPH, CNPY3, SRCAP, CFAP161, PTPRG, EIF3G, GPHN, FRMPD1, ZBTB39, ITGA7, ESCO1, SH3RF2, PCIF1, PFN1, SPAG17, KDSR, EPN3, NAGLU, PPRC1, MRPL24,
NOP58, PMAIP1, CYP2U1, TOGARAM1, KHDRBS3, COPS6, DDIAS, GAA, OSGIN1, INTS7, RMND5A, PAPOLG, ZNF284, SPATA33, TDRD12, RAVER2, SLC49A4, ZNF266, ARMC1, TIAM2, VPS33B, ATP6V0E1, DYRK1B, MAL2, MC5R,
IL7R, TMEM200B, UBXN6, CD2AP, ARL13A, FBXW7, RPAP1, DMD, APLP1, MMP28, C1QTNF6, RNF144B, CTNND1, MYLK, CCDC63, VPS4B, PCGF2, PTPN6, ANKEF1, SOX5, LNX1, BCL2L12, GRB2, EXO5, DMRTA2,
PHLDB3, LCA5L, EIF5AL1, OAS2, SLC66A3, SPOP, EPHX1, TRIM58, PLCXD1, INSL6, ZBTB45, SERAC1, TM2D3, COX20, ZSCAN22, NLRP2, ZNF275, KLHL35, VIRMA, ZNF530, ZNF799, QTRT2, SPCS1, NOP9, IRF1,
ZNF716, TMUB2, GON7, DIPK2B, PKN2, LUZP4, CLTCL1, HTR1B, ZNF454, TP53BP2, EMC6, PIKFYVE, RAD23A, WAC, SDCCAG8, RAB5A, SEL1L2, FAXDC2, WDR93, FBXL8, SBSN, POLR1A, MTPAP, ZNF420, FNDC8,
IFNAR2, MPC1, RNLS, RSPO3, SCARB2, MUC19, SPAG6, PPP1R16A, FZD2, DEFB106A, DNMT3A, BAZ2B, DHDDS, IFITM3, ACBD3, SUDS3, ZAN, SLC38A1, SORT1, NBAS, TTLL10, NOL11, STRIP1, IL12RB1, VGLL4,
ABHD15, APCDD1L, PRKDC, SLC52A3, AMBRA1, RBBP8, DPF2, SULT1A3, GNLY, MED4, POLR1D, PLPP3, TTC28, ABCC12, CDK16, REXO4, SAMD4B, AMPD2, OR2T2, TRADD, PIWIL4, IZUMO4, DCD, IL10RA, SACK1D,
HIPK4, GTPBP2, CHAD, DNASE1L1, AMHR2, NDUFC2, TEKT4, TMEM131L, SERPINB5, CTAGE1, ATXN10, PHLDB1, ANKRD13D, POFUT3, DNALI1, PIEZO2, AOC3, TRMT13, MAOA, MNMIP1, TEX261, IRAG1, CLIP4, COL23A1, BRS3,
KRTAP21-3, NEIL2, PRPS2, NDUFB7, CCNDBP1, FGFR1, CALCR, RAD23B, VWA2, TIMM13, SSPN, RSPH9, BCL7B, CD320, TAF6, GATAD2A, NDUFB4, SERPINA5, ERVW-1, RNF17, ZMPSTE24, PTPN3, CD69, NEMF, JUP,
TERB2, CCDC170, H3-4, DRC1, LETMD1, SLC16A4, ALG6, DPY19L1, CRYGN, HHAT, TMEM132A, FLT1, ZCCHC14, GIPC2, CTR9, DUS4L, FKBP5, SLC25A37, DAOA, ZNF511, SLC14A2, NAT10, NXF1, PPP4R3C, DNAJC5B,
CCDC93, MAPK15, IL15, ALDH3A1, NAXD, AGPAT3, SPINT2, KLF6, RIOK2, TNFRSF25, DDX42, CDK8, PRSS58, TET1, FTH1, PPARD, SLC36A1, EML6, FGF22, ATP9B, YAP1, XPNPEP3, SLC10A6, RTCB, NR2C2AP,
AK9, KANK2, NKIRAS2, RFC3, BCOR, FOXD4L1, PPT1, TXNRD1, SSX1, JRK, LPGAT1, PTPN23, COPS2, TPD52L3, HSD17B4, DENND1A, H2BC13, CDKAL1, ASIC3, METTL16, AKR1E2, RAB11FIP4, VPS11, GUK1, FABP5,
RESF1, GMPR2, PPP1R42, TMEM270, SPHK2, RPL10A, SPATA31D3, CSAG2, CEL, FBH1, REEP6, PROK2, DAZAP1, ESYT3, ADRB1, H1-2, SLC43A2, ZNF383, P2RX2, STON1, NR2C2, SCAPER, ZFYVE27, EFHC2, COL7A1,
CYP4V2, ZBTB20, SNRPB2, COLEC12, RNF114, R3HDM2, USB1, IGSF1, SMG7, PLIN3, BCDIN3D, MAP1LC3A, SLC1A1, NID1, RIC8B, PDIA3, LBX1, DDA1, SLC9B2, RNF181, GLMP, ZC3H14, DBN1, ZNF529, DENND5A,
MAGEA9, NOL10, OSGIN2, RAB34, ZBTB26, ALDH3B2, UBE2C, MUC20, EBF1, ATP4A, AMMECR1L, SNRPN, TNFSF4, MRPL20, TMEM176B, ZNF770, LHX2, ZNF334, COX4I1, ZNF705B, IRF9, TEX28, DNAJC15, MORC1, MOCS2,
SP100, SPATA17, FMR1, AAAS, ZNF639, ZNF700, CD47, LEF1, WNT4, CD109, CNRIP1, SLAMF1, WBP2NL, F2RL1, TACC2, GPATCH11, DHRS4, KIF9, ZBTB8B, NICN1, RIPK1, POLR3K, TLN1, GULP1, MYBBP1A,
SPAG9, IPO5, BMP8B, GJB3, FBXO31, KDM4C, WDR47, DNMT3B, FARSA, BLOC1S6, NAA60, RC3H2, GPR18, MAGEB3, KANK3, SEMA3C, NPY4R2, ANKFY1, NR1H3, MMP26, ZNF613, MFAP2, FBF1, ARPP19, MLF2,
EIF2AK3, OR52I2, CCNA1, TESMIN, FOXRED1, OCRL, CCNI2, ABHD1, SCAF8, CABYR, RIOX1, NIFK, SV2B, UNC119B, BPNT2, SPZ1, XRN1, PUS7L, DNHD1, NDE1, SLC39A4, WDR20, SLC22A16, NUDT10, P2RY2,
DEFB107A, ICAM4, UEVLD, PIWIL2, MKS1, PARP14, PTGFR, SLFNL1, SPACA7, KLK6, DAND5, TDRD3, KCTD12, NXT1, OGN, INMT, ZNF44, WDR5B, KLF8, ANKRD12, SDHA, GAPVD1, RNF217, DDX53, PRKCZ,
METAP2, BCKDK, COL4A5, MRNIP, ST3GAL6, TCF15, TINAGL1, EXOC5, RCE1, ZNF160, ZNF76, NRP1, DEPP1, TMEM167A, NSRP1, PSG2, PRKG1, SMARCAD1, TMEM26, SLC25A6, CSF3R, AZIN2, GDPD3, MGAT4B, PACSIN2,
SLC35E1, AKR7A2, TPP2, SNCA, GGA3, OCIAD2, POU4F2, DIS3, RSPH1, ABHD10, TCEA1, SUPV3L1, RABEP2, IMP4, SHC1, COG3, PDE8A, ZNF181, MTMR2, DCK, TMOD1, CLDND2, ORMDL3, PIGL, EDRF1,
NINL, SH2D3C, EIF2S1, ZNF502, ATXN7L3B, CD33, KCNN4, SLC31A2, PASD1, SERPINA1, ENDOU, ZNF322, AK2, PCNX4, CARS2, PTPN9, CNN1, SSBP2, MRPL51, LMCD1, GRID2, PPP2CA, LOXL2, RMDN3, SPSB3,
ARMCX1, TELO2, LRPAP1, IL17RD, AGK, STIM1, MIB1, PECR, DDX43, DAZ3, RABGEF1, CYB561, POMT1, XPR1, MAGED1, HEY2, ZC3HAV1L, TBC1D9B, AHCY, MSR1, UBE2J2, SLC68A1, RHNO1, BTBD7, CRB3,
GARIN3, ECM2, CCDC9, PLAC9, STKLD1, ERAL1, CTCF, SIVA1, NRM, BDP1, SNX12, RBM4, SPG11, CDC25C, TMEM14B, SERPINB13, DNAJC2, ADCYAP1R1, PTK2B, KLHL15, FANCA, GTF3C1, FBXO21, DNAL4, TMOD3,
HSPD1, PGM3, FSBP, GIMAP7, SETD2, CTSF, A2M, TEX19, ZNF740, SYCE3, AFF1, MRPL13, UBR2, BCAR3, SORBS3, PPP1R13L, LDLRAD4, LGR6, TNFAIP3, HES6, CAPZA3, AUNIP, CENPB, DHRS11, PTPRA,
FTHL17, TM4SF19, TTF2, MEF2B, CTAGE8, APBA2, DHDH, SUGT1, OR5L2, PODNL1, ZNF227, BANF2, ZNF503, MORC3, ZNF326, SIRAL1, RMDN2, NEFH, SNTA1, ZNF487, NOP16, FAM32A, SLC6A8, TRAPPC12, AKAP13,
MIB2, ICE2, CHD8, PAIP2, PZP, CEP120, RUNDC1, ADD2, NT5E, TTLL1, ZNF333, NCAPG2, COL3A1, IL25, SMAD4, BACE2, CMC2, THOC7, TSNAX, RAP2B, ROBO4, MRAS, PIDD1, CARS1, ZNF117,
PTTG1IP, NUBP2, RAB11FIP3, LRRC3B, PYGO2, LRRC47, SFXN4, ACVR2A, DCAF4, P2RY1, SKA1, SLC4A10, RBM25, CRYBG3, UTP4, ID4, MXD3, FADS2, CFAP58, DHX29, GJD3, RABEP1, TRIM27, CLEC12B, RAB1A,
ZNF507, ZNF765, ZNF134, TPTE, ADRA2A, CHID1, TGIF2LY, NTRK1, ARSK, SPATA31E1, STPG1, ATPAF1, ELP5, GBE1, RAB30, ESRRA, TXNRD2, DLAT, USP25, ROPN1L, XKR3, THAP2, ECSCR, SHCBP1, TAOK1,
PPIP5K1, ERGIC1, EHBP1, ATOX1, LRRC34, FGFR1OP2, BMPR1B, UFSP1, HERPUD2, CST8, RGPD6, AP1S1, ATG101, COPB2, KATNAL2, STK26, MYO19, KLHL12, LSM8, NELFA, HAUS1, PCSK1N, RCC1, TOPAZ1, LIMS1,
ABHD12, EMD, TJP2, NACA2, ACYP2, LY6K, MAP7D3, KANK4, FAM20A, SLURP1, DHRS3, RBX1, FHL2, SPATA31D1, RTKN2, NEMP1, ACSBG1, RALGPS2, POLR1E, SPACA5B, CCDC184, DHX9, SRSF7, KRT17, AKT3,
NEMP2, DYNC1H1, CFAP65, NEGR1, GSTO2, ARMC10, RAB25, UBXN2A, HSPA14, ZGPAT, JADE1, HSPBAP1, SGSH, SEL1L3, DMRT1, SGMS2, PHLPP1, SPATA32, RLIM, PTPRC, PXYLP1, LMAN2L, ENY2, LMBR1L, CEP95,
IL1RAPL1, TYW2, CFAP206, FNDC1, ZNF714, IL17RC, SGCD, ZNF573, LIN7C, MAN1A1, TFCP2L1, HSPA9, CCDC169-SOHLH2, ZNF490, ASDURF, DIS3L2, CD151, MAP1LC3B, GNB4, HACD2, RELL1, BRAT1, ANKMY1, TMEM25, VPS54,
AASDHPPT, H2BC5, MOGAT2, TRIM62, ZNF451, TOX4, SHARPIN, MAPK14, CLIP3, FANCB, GDF5, KCMF1, SAXO4, DNAI3, CSNK1D, CTPS2, TLR7, RNPEP, OGT, ANKRD46, ATL2, MSMO1, TOM1, USP32, NDUFA11,
SMC1B, RCAN2, PTPN12, SH3KBP1, SERTAD3, FGF18, TSEN15, NDUFA13, VPS29, ARL6IP1, ZNF367, PARD6G, OLFML1, P2RX1, ODAD2, NCAM1, PNO1, EMC4, PIP5K1B, SUMO2, MTSS1, RBBP8NL, RNF223, ATF5, SLC12A4,
DYNC2H1, DNAAF6, WNT7B, SERP1, MAPK11, ZFAND4, NIT2, GTSE1, TBC1D4, PTPRR, JARID2, APOBEC3F, HEXD, TMBIM6, PEX7, LGALS14, CCSAP, DPP8, PHLDA2, SYNJ1, ZNF610, RNASEH1, ZBTB10, MAGEL2, OXGR1,
VPS26B, SH3YL1, TSEN2, IL4R, MAGEB1, BRSK1, UBE2Q1, TIMM23, CYB5R1, VPS51, FANCG, RBM17, RINT1, ZCCHC7, RBMY1J, TMEM128, ASXL2, SPINK2, XPC, BOLL, CDY2A, SLC25A13, OTUD6B, LY86, SERPINB9,
PEDS1, MIGA2, SLF1, PTGER1, PGAP3, GTF2IRD1, ABHD14B, MICU2, ASB17, ANKRD44, FNDC3A, ATG10, WDSUB1, AGBL3, TUBB4A, ZFPM1, ANXA4, JPT2, NOTO, LACTB, APOBEC3B, XIRP2, CNBD2, ZNF365, GPN3,
ZNF84, HYI, OR10C1, TGFBR2, UBXN10, INSR, ANGPT4, CD2BP2, MEP1B, TIMELESS, ZNF501, STARD9, KDM5A, SHOC1, KNTC1, KAT5, RBMXL3, MYCBP, COL4A1, ASAH1, ZWILCH, SLC35E2B, FRMD3, IFT43, PUM2,
STARD3, DCTPP1, KRT4, WSCD2, AP3M2, PCDHA8, CC2D1A, TMED5, DPPA4, GLO1, NSD2, LYPLAL1, RNF135, TWF2, NAGK, DPH7, ST8SIA6, TOB2, ENPP3, SIRT5, KLHL11, CNN2, USP4, ADAM12, ELMOD2,
ADAD1, HSPA12B, OR8K1, P4HTM, STARD10, PTRH1, SNX31, IL6ST, TBC1D10A, CREB3L4, NOP53, ANKRD13A, TDRD6, CRH, BATF2, PKHD1L1, PLIN2, ARL8A, FGD5, ZNF548, UBE2R2, HAGH, SDAD1, YME1L1, SLC5A6,
CGB5, RAD54L2, UGCG, RBSN, GPAT4, LRRC61, CDCA2, CSRP2, SOFU1, PLP1, TGM1, INSL4, FRAT2, DNAJC8, VCPIP1, SCML4, ARF4, DRC3, PRPSAP2, CSPP1, RB1CC1, ATAD2, ZNF696, LRGUK, SHC4,
MPLKIP, DPYD, MTG2, LYPD1, NPAT, CEP76, CCDC191, ARL4D, FANK1, OR2AG1, H2AX, CCSER2, DMTF1, EPHA6, PPY, GALNT6, KATNBL1, NPM1, BBIP1, MRTFA, PLPPR5, TMEM63C, TM7SF2, COA3, CRYBA2,
KIN, GNRHR, FANCE, CRISPLD2, MAK16, MEIOC, RXFP4, MIGA1, SLAMF8, SGCB, TLR4, RNF13, ARID5B, TEX35, ARHGAP17, RBM33, CEBPZ, ESRP1, HSPE1, TMCO1, CDH2, RNASE1, FOXO3, MMP7, PLPPR3,
SCNN1G, CD9, FBXO11, SYNE2, AGBL2, LYPLA2, TMEM63B, CCNB3, SMURF1, BDH2, NT5C1B-RDH14, APMAP, POLR2A, CFAP46, TJP3, RNF212, ERLIN2, ARTN, RAB12, TPBG, ASF1A, RBAK-RBAKDN, PGR, CAPN15, STPG4,
CCDC40, XRRA1, CAND2, KLHDC3, CTTNBP2, EIF2AK4, TP53TG3F, KHNYN, GALNT11, ZNF600, EPS8L2, PPP3R2, B3GNT2, KBTBD12, PPP2R2D, OSBPL8, DHX40, PRPF6, OAT, ATP8A2, VTA1, ANKRD9, CD46, CAPN2, ART5,
CYP4F12, LYPD5, KASH5, DERL3, PALB2, SLC35A3, CNEP1R1, COL15A1, MCU, RBMXL2, CAPN10, LANCL2, CDK2AP1, SRSF12, LZIC, EIF2AK1, LIMD2, CNOT11, HBG1, CTSB, PRKRA, BMP7, PHF20L1, GTF2I, TPCN2,
RGS11, VPS39, KLHDC2, MIURF, TAF2, FCGR3B, DYNLT2B, SNX10, EIF2B4, IFI16, BCL2L10, PGGT1B, DEK, POP5, PAMR1, SNAI2, PARD3, WNT3A, ZDHHC4, MPV17L2, ASTN2, MTHFD2L, SDF2, ZNF605, NECTIN3,
IL13RA2, ADCY10, ASB8, CPNE2, LOC102724428, ZSWIM8, MYO9B, CPVL, SERPINH1, IGFBP2, MVB12A, SYCE1, ANP32B, GMPPB, CCDC91, MOB1A, HMGN1, TSPAN17, USP7, SEPSECS, NHERF1, DBNDD2, ALG13, STAT4, RPLP1,
IRGC, RAB17, TTLL12, PABIR3, PLEKHA5, ENTPD1, ANKRD49, SHTN1, SPATA24, HSD11B1L, NR1D1, DLGAP1, BORCS5, PPP6R3, COQ10B, SCFD1, GLT8D1, PRICKLE1, HIF1A, DRC5, FXYD6-FXYD2, YRDC, CFAP70, OR10J5, AK1,
PARK7, PLEKHA7, CMAS, GP1BB, INCA1, GPC5, RNASE7, ZNF205, KLK8, PPP1CA, H1-1, TXNDC17, GPRASP2, SF3B4, UNKL, XRN2, PNLDC1, DDAH2, CES4A, FAM114A2, POF1B, LGR5, TLL2, S100A9, OSER1,
VSIG10, SNX2, MAGEA1, SGPP1, TPGS2, CRYBG1, ING3, SFI1, TATDN3, PFKFB4, CCDC126, DUSP10, APOL5, SMNDC1, CKAP5, MTA2, RHOF, LRTM2, REEP4, TLR3, PTP4A1, TSSK4, ATP5F1C, OR13A1, MYRIP,
TGFB3, CFL2, INPP5B, RSAD1, CXCR3, ETFBKMT, CRYZL1, PSMB2, PIK3IP1, EML2, MYH9, STN1, RFESD, SVOPL, IQGAP1, AFAP1L2, SELPLG, MED10, USP20, LGALS1, ZC3H13, MRPL23, DKC1, DLGAP2, SP3,
FGF8, TCF21, SPANXB1, PPP1R14C, SHMT2, CDC34, PKD2L1, DSTN, GALR3, ABCA5, KIF2B, ZNF235, NAE1, VWA5B1, AJUBA, RPL35A, ARHGAP45, DENR, BAIAP2, FLT4, SNX1, PSAT1, NUP153, ZNF25, ZNF280C,
VPS72, RTTN, VCL, FXR1, PPIH, TDRP, PHLDA3, CDK5RAP3, ORAI1, RHCG, PLEKHN1, OR2A14, CYP4B1, CDC20, NUP35, TMEM54, PLSCR4, RAB1B, THPO, TAMALIN, ARHGAP26, HSD3B1, CRYGB, LIMCH1, ARHGEF39,
ACTL7A, SMPD1, RBPMS, DMRTC1, TM2D2, ADD1, GLYR1, ERAP1, TMEM239, ARFIP1, ST3GAL1, CALHM4, SUPT4H1, KANSL1, SKIDA1, CRACR2B, S100A2, CA2, CSK, EXPH5, RAB5B, ZNF775, FBXO8, MRGPRX3, LOXHD1,
MAU2, WNT10A, MIA, JUN, XBP1, NFX1, ZNRD2, SUCLA2, RANBP3, HDHD5, EIF2S3B, ACTR10, ARMCX4, BEX2, MOSPD2, SLCO1B1, DCAF11, WDR41, NR2F2, BTN1A1, HOXA7, ACAA1, ZSCAN5A, ATP11C, ARF1,
MAP7D2, OR2AT4, ACTRT2, PPM1N, REEP3, NUDT12, DCDC1, MTCH2, MUC16, NAIF1, GOLT1A, GM2A, PCM1, EXO1, TXN2, SPATA1, STX16, WBP11, C1QTNF7, OR52K1, CFDP1, PVR, CD63, ITGB3BP, CAPZA1,
ZNF436, LSM11, TMEM70, ACTL9, CAPN1, PFDN6, LRRC55, TDRD10, FASTKD4, MATN2, PYCR1, CLIC1, ALG9, CLOCK, HIPK2, PLAAT1, SENP8, AP1M2, VARS2, SAMD9L, TIMM8B, FCGRT, IL1RAP, TSC22D1, FBLN7,
TTC39C, DENND2D, ZNFX1, ASMTL, ZDHHC21, PELI3, AADACL3, GSKIP, MAEL, TTC8, TECPR1, PYROXD2, SHISA5, FOXB1, USP39, SPAG16, SEC23IP, PLCB2, DRC9, CHMP2B, PSD4, PIBF1, HSPA1A, KAZN, LRRC57,
CDY1, KIF1B, ZKSCAN8, CFAP97, ACTR5, SLC48A1, DCAF12, SEPTIN4, SLC20A2, KIF24, RSBN1, DNPEP, MFAP3, MPC1L, KRTAP2-3, GASK1A, HYPK, LIPG, SETD5, TSFM, ZNF449, ACIN1, WWC3, EPM2AIP1, VPS37D,
OSTM1, TEX55, FRAS1, RBM15, MTERF4, GTF3C5, OSBPL3, DAZ2, H2AC12, ILF3, TWIST1, DCTN4, OR6K2, NUS1, ACACA, COPS4, P2RY6, TBC1D15, ABT1, SUPT3H, CNKSR1, SMPDL3A, RNF146, SMG5, TAF1D,
ARPC1B, RNF138, ITPRID2, NOXO1, SEPTIN12, PCK2, ITLN1, MAGED4B, BLVRA, RPS6KA1, RAD51AP2, SF3B3, OSBPL5, PLTP, ACSL4, DCAF4L1, DYNLT1, PMEPA1, ESPN, COQ8A, PDK3, PAFAH1B2, CLIC4, PLD2, CAVIN1,
OR52E8, PITPNA, INO80, TMSB10, TTL, NAGPA, POMGNT2, SUPT6H, CPAMD8, MLST8, SEC16A, ZMYND10, NUDT8, HSD11B2, METTL4, CEBPG, STX7, MDH1B, CYP4Z1, DFFA, LHX9, ACTL8, CRY1, ARHGEF40, POLR1B,
TOP3A, CDC23, BAG3, DPY19L4, ZNF254, SLC15A3, FBXO27, DECR2, NAAA, MIOS, SUN5, SET, SMC5, CENPI, USP30, CDC37, ZNF843, FLII, MNAT1, IHO1, ATG9A, PTBP3, QPRT, MICAL3, EXOC2,
NPFF, ACAD10, GABPB1, KANSL3, FOLR2, CKAP2, CDC42EP1, DMRT2, SPPL2C, LRP12, ADA, PGA4, PAX4, MRTFB, KCND1, MYORG, IFRD1, PKD1L1, RFFL, ARHGEF1, CHST14, RNASE12, POMT2, MORC4, MAMLD1,
ZNF575, IGFBPL1, KRTCAP2, LOXL4, COQ9, ACLY, MYC, MAN2A2, SUN3, COPZ1, DGAT2, SLC35E3, QSOX1, EDC4, SLC24A4, HNRNPAB, DHX36, ESRRG, STRADB, HP1BP3, ZG16B, WDR13, HIGD1B, SELENBP1, PJA2,
HNRNPH3, YTHDF3, TNP1, ANO10, TAF7L, ARMCX6, SIRPB1, DZANK1, B3GALNT2, TRAPPC6B, DYNLT3, CCDC42, INTS11, COL5A2, FBXO7, TGIF2LX, DOP1B, COG4, CCDC187, SLC46A3, CAMSAP2, GLIS1, CLEC2D, MED23, MYCBPAP,
SSX3, ZNF658, FSCN1, GPANK1, ZNF606, CCDC51, CHTF8, TYRO3, NCEH1, ARFGAP3, GOLGA4, EML5, NUP98, TPRG1, TRPV6, WDR35, E2F5, CCDC82, ACER3, ERCC8, NCAPD2, SLC30A5, WDR1, FLYWCH1, IFT38,
SLC25A36, PCID2, FKBP10, IQCB1, PFDN5, ARG2, PJA1, CHAF1A, EAF1, RBM3, IL20, SBNO2, PICALM, ANXA2, ARMH4, PEX5, MGMT, CABIN1, DNAI7, PHACTR2, DEFB107B, TMEM245, HSPH1, TGM2, FPR3,
ZNF736, IDH1, SPACA4, DAZAP2, NT5DC3, MAP3K12, PLAAT3, SLC25A35, NCOA4, GEMIN6, ROPN1, AKR1B10, AIMP2, TCTN3, SNRNP40, ENOSF1, INPP4B, ZNF350, ZKSCAN2, COQ10A, AHSG, PNMA3, YWHAZ, CALHM6, PRSS23,
JMJD1C, RSPH3, ZCCHC4, OCM, ZDHHC1, SLC52A2, CACUL1, DYDC1, ZXDA, ZBTB32, GUCY2C, SMYD2, ZRANB3, DUSP28, CFAP61, RNF31, ZDHHC17, KRTDAP, ARRDC3, USP36, FRK, WASHC3, POLR2K, UFSP2, PRMT7,
SEC61A1, PSME3IP1, IPCEF1, ARFGAP1, EML3, PNKD, PSMB3, SDF2L1, NMI, ADRB3, THUMPD3, CLDN12, ARPC5L, CAMTA2, MAD2L1, ROBO1, DLX4, COPS7A, AHNAK2, TMEM11, PRR19, ZNF324B, CKAP2L, PDE4D, SCPEP1,
USP51, URM1, MMRN2, WNT2, DNAI4, ACR, DERPC, OR51G1, RXRA, OSBP2, ZFAT, ERCC6, SINHCAF, PABIR1, SRPRA, PCDHB7, LOC124905743, APLP2, KEAP1, PIGH, SUGP1, GNG5, SMCP, ALDOC, TBCA,
TENT5B, LMAN1, CMTM7, SLC39A8, ELAVL1, HYKK, PNPLA4, PLCL2, PFKP, MDM4, DOCK5, SPAG5, RASSF8, SCN1B, FREM1, RANBP17, KNSTRN, ALPP, NSUN7, CEP295NL, CCDC102B, ACTR6, GARIN5A, SLC35F2, NDUFV3,
SECISBP2, JAZF1, DCUN1D3, NCK1, ARGLU1, SDK2, DDR2, RPL39L, TRAM2, ACTN4, PCSK4, RHOBTB1, PIK3C2B, ERN1, ABI1, TMEM67, ERICH3, TMEM217, GPR20, ERCC6L2, ZNF281, ZSCAN32, RRM2B, IFT57, SPATA22,
IZUMO2, TKTL2, SPATA21, GPRC5D, DSN1, CYB5R2, GGT6, CDC42EP3, DRC8, ADAD2, GPER1, OGFOD2, SERPINB2, AP2S1, AGTR2, KIF23, LETM1, PPM1E, TAF8, SLC2A14, PRLR, PHF8, PRKRIP1, GUSB, PELP1,
CABLES1, HTRA3, NR3C1, PLA2G6, RFX6, HCFC1R1, HEY1, LUC7L3, PDLIM5, PHYKPL, PGA5, S1PR5, PACSIN3, SULT2B1, APOL6, SNX18, DEAF1, CENPA, NASP, PMP2, PABPC5, CMPK2, BRD9, CERCAM, RAB5C,
ZNF626, RPL15, SLC27A1, TAC4, KPNA4, TTPAL, KRT6A, RGS7, SCIN, KIF3B, DEFB119, IFT56, UNG, FAM120B, ASXL1, HOOK2, ASRGL1, GLE1, TPT1, REXO5, PSG6, AHI1, GPR82, RIDA, SNAP47,
TMEM18, HELLS, TRAPPC8, BRMS1L, LIAS, RXYLT1, SLC25A26, EIF4A3, RBL2, DET1, NAIP, CCDC86, GAR1, DNAJC4, TSPY10, OR7C1, CSMD3, SMTN, PM20D1, SLCO6A1, DNAI1, MEGF11, AHCYL1, MKLN1, OIP5,
SFRP4, CNTN4, EEF1AKMT3, GNB5, RBM7, OR5K1, PRICKLE2, PLAUR, ZBTB8A, MPHOSPH10, SLAIN1, DMAC1, TLL1, ENAH, PRSS38, ODF2L, UBA3, PGA3, TBC1D32, MBNL3, ALPG, SMYD3, SYAP1, SNX5, MORN5,
RC3H1, PLEKHF1, ERLN, DGKD, TOE1, PRR13, CSHL1, TPK1, SLC4A3, KLK10, PIGU, DCXR, SLC39A2, ATF4, TMCO5A, MFGE8, TPX2, MARCHF8, ZNF652, SNRNP200, PAPOLB, VAMP7, CBX1, MZF1, NHS,
SLC26A9, GSTA4, RRP15, BBOF1, OR52D1, NCBP1, KIF1C, SUCO, SFSWAP, WLS, FOXRED2, BTRC, LIN7B, MUC15, DHX32, DGKQ, GTPBP10, TMEM86B, PXDN, BMP4, EGR2, KREMEN2, SLC61A1, POMGNT1, SEC23B,
PHKB, GTSF1, LAMTOR2, RMI2, METAP1, TTBK2, RPN1, LNPEP, MOB2, DDX1, C1QTNF9B, KLRK1, ZNF629, CELF1, PSMD5, IPPK, HHIP, LIN9, TIMP2, PCGF5, HDLBP, PRDM16, CDK11B, SYPL2, PCYT2,
NUP155, DEFB108B, ELP3, HSPA8, SLC25A30, RTF2, VPS16, TRIB3, ZMIZ2, AK8, GSDMC, LIPJ, HMGN5, RANGRF, GCGR, RECQL, NRAS, FKBP3, RGL2, DYNC2LI1, RARG, MNT, ZNRF1, SPA17, FOXI2,
GRTP1, HDAC6, ARFGAP2, ARHGAP42, EARS2, UBP1, SLC30A9, DYSF, MED26, UBOX5, LANCL1, EZH2, TNFSF15, OR1C1, ATP5F1A, TMEM31, HNRNPM, PTN, SPTLC3, TMEM127, FAR1, GEMIN7, UBC, MROH1, UBE2H,
DOCK9, MRPS35, GPN1, TIRAP, ST6GALNAC2, RPL9, SRD5A2, ANKRD45, PRKAR1B, ZPLD1, CATSPERT, SLC39A13, GRM1, DEFB128, H2BC1, COMMD1, ITFG2, TCP1, PRR7, GPCPD1, PAX8, KRI1, ZFYVE9, SAXO6, BARHL1,
CDIP1, MCCC2, ARAF, HECTD1, ACE2, DDX19A, PSIP1, CTNNB1, DDRGK1, TTC1, PSMA5, IFFO1, CDH5, ROPN1B, TAF6L, IER5, D2HGDH, LHCGR, STK36, MEOX1, NDN, OR4M1, KLRD1, CCDC6, MCMDC2,
AGTPBP1, TIMP3, UBQLNL, POLR3C, CENPT, CCDC14, BUB1, DYNLRB2, ZNF705A, SAE1, EPG5, TLR8, STON1-GTF2A1L, B3GAT3, MYL9, NFE2L3, ABLIM1, SEC14L2, CD200R1, ATPSCKMT, SLC4A7, PPP1CC, CMTR1, HS6ST2, MAP10,
CCDC90B, MEN1, STOX1, IKZF2, AKAP17A, PUM1, FLT3, UBXN11, ULK4, AP4S1, TTC3, P3H3, ELL3, POU1F1, FCN3, LEMD1, SPON1, RIBC1, ARID3A, PPIP5K2, SSMEM1, THOC6, ARHGEF5, DIXDC1, AANAT
